Organism: Candida dubliniensis CD36
Source: Gene Ontology annotations
Aspect: cellular component
Evidence codes: IEA electronic annotation

Genes annotated directly (1):
- CHK1 (Chk1p): part of, IEA

GO term: protein histidine kinase complex
A complex that possesses protein histidine kinase activity.
Identifier: GO:0009365
Parent terms: is a protein kinase complex
